# body ganglion

Organism: Caenorhabditis elegans
Source: WormEnrichr library Anatomy AutoRIF Predicted zscore
Set type: genes predicted for the term from their co-expression with genes already linked to it

Genes (200):
aat-3, abts-3, acy-1, acy-3, aex-3, ajm-1, alg-1, apa-2, atgp-1, attf-4, B0198.3, bam-2, blmp-1, bug-1, C02B10.3, C11E4.6, C34F6.10, ccb-1, cdh-1, cdh-5, cdh-9, cest-19, cfi-1, che-3, cla-1,
col-99, cpna-5, crb-1, cst-2, ctbp-1, daf-3, ddr-1, ddr-2, deb-1, dep-1, dgk-1, dip-2, dlg-1, dnbp-1, dre-1, dyc-1, dyn-1, dys-1, egl-10, egl-19, egl-2, egl-30, egl-8, ephx-1, exc-7,
F10E7.9, F10G8.8, F14B8.5, F25F8.1, F26F12.3, F28E10.1, F32B5.7, F33G12.6, F43B10.1, F46H5.4, F54C8.6, F54E4.3, fln-2, fmi-1, fmil-1, frm-3, frm-5.1, gbb-1, gfrl-1, gldi-9, gogo-1, gpb-1, grdn-1, grh-1, H10E21.5,
H11E01.3, hda-4, hif-1, hlb-1, igcm-1, inx-1, jac-1, jmjd-3.1, jnk-1, jph-1, K05F1.6, K09F5.6, klc-2, klp-4, kpc-1, lad-2, ldb-1, let-526, lev-10, lgc-39, lin-14, lin-17, lin-59, lrch-1, lrk-1,
ltd-1, madd-2, magi-1, max-1, mca-3, mig-10, mig-15, mig-38, mig-39, mig-6, mpz-1, myrf-2, ncam-1, nep-21, nhr-3, nlg-1, nlr-1, nrx-1, par-1, pat-2, pitp-1, plc-1, plx-1, plx-2, ptp-1,
ptp-3, ptrn-1, qui-1, rbc-1, rbf-1, rga-9, rgs-6, rhgf-1, rig-1, rig-3, rpm-1, rpy-1, rrc-1, rsf-1, sad-1, scd-1, shn-1, slo-1, sma-9, spc-1, sup-37, syd-1, syd-2, syg-1, syg-2,
T23F2.2, T28D6.4, tag-278, tax-6, ten-1, tln-1, tmc-1, toca-1, toe-4, tpa-1, ttyh-1, tub-2, twk-2, unc-10, unc-103, unc-104, unc-13, unc-16, unc-18, unc-2, unc-33, unc-36, unc-41, unc-44, unc-53,
unc-68, unc-7, unc-70, unc-73, unc-79, unc-80, unc-82, unc-83, unc-9, vab-10, W03G11.4, wdfy-3, wdr-62, Y39G10AR.11, Y43F8C.3, Y54G2A.26, Y64G10A.7, Y73F8A.5, Y75B8A.6, zag-1, zfh-2, zfp-1, ZK265.7, ZK287.1, zoo-1
